Organism: Canis lupus familiaris
Source: Gene Ontology annotations
Aspect: biological process
Evidence codes: IBA biological aspect of ancestor; IEA electronic annotation

Genes annotated directly (2):
- TMEM119 (transmembrane protein 119): involved in, IBA; IEA
- PTH (parathyroid hormone): involved in, IBA

Genes annotated directly: involved in, IEA (16):
BMP4 ACVR1 PKDCC BMPR2 ISG15 FBN2 OSR1 SLC8A1 BMPR1A BMP7 FZD9 ALOX5 ATRAID GPM6B CCN1 KL

Further genes annotated to more specific terms (1):
ACTN3

GO term: positive regulation of bone mineralization
Any process that activates or increases the frequency, rate or extent of bone mineralization.
Identifier: GO:0030501
Synonyms: up regulation of bone mineralization; up-regulation of bone mineralization; upregulation of bone mineralization
Parent terms: is a regulation of bone mineralization; is a positive regulation of ossification; is a positive regulation of biomineral tissue development
Regulates: positively regulates bone mineralization
Child terms with annotated genes: positive regulation of bone mineralization involved in bone maturation (1)
